Organism: Homo sapiens
Source: Harmonizome dataset DisGeNET Gene-Disease Associations
Set type: disease
Association: gene-disease associations curated from genetic association studies
Measurement: genetic association by data aggregation from genome-wide association and other genetic association studies

Genes (16):
RYR1 FGF23 NPPC BGLAP SOST GUCY2D ESR1 VDR IL6 LOX CTNNB1 ERAL1 ACP5 GJD2 PTH KL

Set: Renal Osteodystrophy
Link: https://www.disgenet.org/browser/0/1/0/C0035086
